Organism: Mus musculus
Source: Gene Ontology annotations
Aspect: biological process
Evidence codes: IBA biological aspect of ancestor; IDA direct assay; IEA electronic annotation; IGI genetic interaction; IMP mutant phenotype; ISO sequence orthology; ISS sequence or structural similarity

Genes annotated directly (27):
- Als2 (alsin Rho guanine nucleotide exchange factor): acts upstream of or within, ISO
- Als2cl (ALS2 C-terminal like): acts upstream of or within, ISO; ISO PMID:15388334
- Arfgef2 (ARF guanine nucleotide exchange factor 2): involved in, ISS; IBA; IEA; ISO
- Bloc1s6 (biogenesis of lysosomal organelles complex-1, subunit 6, pallidin): involved in, IMP PMID:30151872
- Cc2d1a (coiled-coil and C2 domain containing 1A): acts upstream of or within, IMP PMID:26720614
- Cyth2 (cytohesin 2): involved in, IMP PMID:30151872
- Dnm1 (dynamin 1): involved in, ISO
- Fhip1b (FHF complex subunit HOOK interacting protein 1B): involved in, ISS; IBA; ISO
- Lamtor1 (late endosomal/lysosomal adaptor, MAPK and MTOR activator 1): involved in, IMP PMID:19177150
- Laptm4b (lysosomal-associated protein transmembrane 4B): involved in, ISS; ISO
- Pheta1 (PH domain containing endocytic trafficking adaptor 1): involved in, IBA; IEA; ISO
- Pheta2 (PH domain containing endocytic trafficking adaptor 2): involved in, IBA; ISO
- Pik3c3 (phosphatidylinositol 3-kinase catalytic subunit type 3): involved in, ISO; IEA
- Plekhf1 (pleckstrin homology and FYVE domain containing 1): involved in, IBA; IEA; ISO
- Rab5b (RAB5B, member RAS oncogene family): acts upstream of or within, IDA PMID:7789520
- Rab5c (RAB5C, member RAS oncogene family): acts upstream of or within, IDA PMID:7789520
- Rnf26 (ring finger protein 26): involved in, ISS; ISO
- Rnf26rt (ring finger protein 26, retrotransposed): involved in, ISO
- Sqstm1 (sequestosome 1): involved in, ISS; IBA; IEA; ISO
- Stx6 (syntaxin 6): acts upstream of or within, IMP PMID:14668490 | involved in, IEA
- Tmem127 (transmembrane protein 127): acts upstream of or within, IMP PMID:24334765
- Ubr4 (ubiquitin protein ligase E3 component n-recognin 4): involved in, IDA PMID:30111582
- Usp8 (ubiquitin specific peptidase 8): involved in, IMP PMID:16771824; IBA
- Vps18 (VPS18 CORVET/HOPS core subunit): acts upstream of or within, IDA PMID:14668490 | involved in, IBA; IEA; ISO
- Vps4a (vacuolar protein sorting 4A): acts upstream of or within, IGI with Vps4b PMID:26720614
- Vps4b (vacuolar protein sorting 4B): acts upstream of or within, IMP PMID:10637304; IGI with Vps4a PMID:26720614
- Washc1 (WASH complex subunit 1): acts upstream of or within, IMP PMID:26965651

Genes annotated directly: involved in, IBA (7):
- Anxa8 (annexin A8)
- Pi4k2a (phosphatidylinositol 4-kinase type 2 alpha)
- Pi4k2b (phosphatidylinositol 4-kinase type 2 beta)
- Plekhf2 (pleckstrin homology and FYVE domain containing 2)
- Usp50 (ubiquitin specific peptidase 50)
- Vps11 (VPS11, CORVET/HOPS core subunit)
- Washc5 (WASH complex subunit 5)

Genes annotated directly: involved in, IEA; ISO (5):
Chmp2b, Washc4, Vps33b, Exoc8, Dnajc13

Genes annotated directly: involved in, ISS; IEA; ISO (6):
Hook1, Snx10, Hook2, Aktip, Hook3, Snx33

Further genes annotated to more specific terms (32):
- Aqp11 (aquaporin 11)
- Chmp1a (charged multivesicular body protein 1A)
- Chmp1b (charged multivesicular body protein 1B)
- Chmp1b2 (charged multivesicular body protein 1B2)
- Chmp2a (charged multivesicular body protein 2A)
- Chmp3 (charged multivesicular body protein 3)
- Chmp4b (charged multivesicular body protein 4B)
- Chmp4c (charged multivesicular body protein 4C)
- Chmp5 (charged multivesicular body protein 5)
- Chmp6 (charged multivesicular body protein 6)
- Chmp7 (charged multivesicular body protein 7)
- Coro1c (coronin, actin binding protein 1C)
- Fasl (Fas ligand)
- Micall2 (MICAL-like 2)
- Rab11a (RAB11A, member RAS oncogene family)
- Rab27a (RAB27A, member RAS oncogene family)
- Rilp (Rab interacting lysosomal protein)
- Rnasek (ribonuclease, RNase K)
- Snf8 (SNF8, ESCRT-II complex subunit, homolog (S. cerevisiae))
- Snx1 (sorting nexin 1)
- Snx3 (sorting nexin 3)
- Snx5 (sorting nexin 5)
- Stam (signal transducing adaptor molecule (SH3 domain and ITAM motif) 1)
- Stam2 (signal transducing adaptor molecule (SH3 domain and ITAM motif) 2)
- Stx12 (syntaxin 12)
- Stx7 (syntaxin 7)
- Tmcc1 (transmembrane and coiled coil domains 1)
- Tmem9 (transmembrane protein 9)
- Vamp4 (vesicle-associated membrane protein 4)
- Vps37b (vacuolar protein sorting 37B)
- Vps37c (vacuolar protein sorting 37C)
- Vti1a (vesicle transport through interaction with t-SNAREs 1A)

GO term: endosome organization
A process that is carried out at the cellular level which results in the assembly, arrangement of constituent parts, or disassembly of endosomes.
Identifier: GO:0007032
Synonyms: endosome organisation
Parent terms: is a vesicle organization; part of endomembrane system organization
Child terms with annotated genes: synaptic vesicle to endosome fusion (5); multivesicular body organization (20); endosomal lumen acidification (4); intralumenal vesicle formation (2); endosome membrane tubulation (5)
